hypogonadotropic hypogonadism 11 with or without anosmia
Xenopus tropicalis, Alliance of Genome Resources disease annotations

A hypogonadotropic hypogonadism that has material basis in homozygous mutation in the TACR3 gene on chromosome 4q24.

Identifier: DOID:0090071
Synonyms: HH11; TACR3-related condition
Parent terms: is a autosomal recessive disease; is a hypogonadotropic hypogonadism; is a Olfaction Disorders
Evidence codes: IEA electronic annotation

Associated genes (1):
- tacr3 (tachykinin receptor 3): implicated via orthology, IEA based on TACR3 (Hsa), Tacr3 (Mmu)
